GO term: adenylate cyclase-inhibiting adrenergic receptor signaling pathway
Species: Drosophila melanogaster
Database: Gene Ontology annotations
Description: An adenylate cyclase-inhibiting G protein-coupled receptor signaling pathway initiated by a ligand binding to an adrenergic receptor, and ending with the regulation of a downstream cellular process.
Identifier: GO:0071881
Synonyms: adrenergic receptor, adenylate cyclase inhibiting pathway; adrenergic receptor, adenylyl cyclase inhibiting pathway
Parent terms: is a adenylate cyclase-inhibiting G protein-coupled receptor signaling pathway; is a adrenergic receptor signaling pathway
Aspect: biological process
Evidence codes: IBA biological aspect of ancestor

Genes annotated directly (2):
- Oct-TyrR (Octopamine-Tyramine receptor): involved in, IBA
- Octalpha2R (alpha2-adrenergic-like octopamine receptor): involved in, IBA
